Disease: exotropia
Species: Rattus norvegicus
Database: Rat Genome Database disease ontology annotations
Description: A form of ocular misalignment where the visual axes diverge inappropriately. For example, medial rectus muscle weakness may produce this condition as the affected eye will deviate laterally upon attempted forward gaze. An exotropia occurs due to the relatively unopposed force exerted on the eye by the lateral rectus muscle, which pulls the eye in an outward direction.
Identifier: DOID:1143
Synonyms: divergent concomitant strabismus; divergent strabismus; exodeviation; exodeviations; exophoria; primary exotropia
Parent terms: is a strabismus
Child terms with annotated genes: alternating exotropia (3)
Evidence codes: ISO sequence orthology

Genes annotated directly (72):
- Pigq (phosphatidylinositol glycan anchor biosynthesis, class Q): ISO from ClinVar PMID:16199547
- Pdha1 (pyruvate dehydrogenase E1 subunit alpha 1): ISO from ClinVar PMID:10679936
- Dpagt1 (dolichyl-phosphate N-acetylglucosaminephosphotransferase 1): ISO from ClinVar PMID:22742743
- Morc2 (MORC family CW-type zinc finger 2): ISO from ClinVar PMID:25741868
- Tra2b (transformer 2 beta): ISO from ClinVar PMID:25741868
- Ugp2 (UDP-glucose pyrophosphorylase 2): ISO from ClinVar PMID:25741868
- Rhoa (ras homolog family member A): ISO from ClinVar PMID:25741868
- Crebbp (CREB binding lysine acetyltransferase): ISO from ClinVar PMID:25741868
- Itpr1 (inositol 1,4,5-trisphosphate receptor, type 1): ISO from ClinVar PMID:10664581
- Champ1 (chromosome alignment maintaining phosphoprotein 1): ISO from ClinVar PMID:23020937
- Gfer (growth factor, augmenter of liver regeneration): ISO from ClinVar PMID:25741868
- Dyrk1a (dual specificity tyrosine phosphorylation regulated kinase 1A): ISO from ClinVar PMID:25741868
- Arid1b (AT-rich interaction domain 1B): ISO from ClinVar PMID:10361086
- Atp1a3 (ATPase Na+/K+ transporting subunit alpha 3): ISO from ClinVar PMID:24842602
- Fbn2 (fibrillin 2): ISO from ClinVar PMID:28492532
- Sh2b1 (SH2B adaptor protein 1): ISO from ClinVar PMID:23160192
- Ddx3x (DEAD-box helicase 3, X-linked): ISO from ClinVar PMID:22722829
- Stxbp1 (syntaxin binding protein 1): ISO from ClinVar PMID:19557857
- Tango2 (transport and golgi organization 2 homolog): ISO from ClinVar PMID:25741868
- Kcnv2 (potassium voltage-gated channel modifier subfamily V member 2): ISO from ClinVar PMID:17896311
- Foxg1 (forkhead box G1): ISO from ClinVar PMID:19564653
- Set (Set nuclear proto-oncogene): ISO from ClinVar PMID:25741868
- Armc9 (armadillo repeat containing 9): ISO from ClinVar PMID:25741868
- Syt1 (synaptotagmin 1): ISO from ClinVar PMID:25741868
- Abca4 (ATP binding cassette subfamily A member 4): ISO from ClinVar PMID:10958763
- Diaph1 (diaphanous-related formin 1): ISO from ClinVar PMID:28492532
- Hecw2 (HECT, C2 and WW domain containing E3 ubiquitin protein ligase 2): ISO from ClinVar PMID:23545411
- Samd9l (sterile alpha motif domain containing 9 like): ISO from ClinVar PMID:25741868
- Cul4b (cullin 4B): ISO from ClinVar PMID:10978355
- Ndufa10 (NADH:ubiquinone oxidoreductase subunit A10): ISO from ClinVar PMID:25741868
- Map2k2 (mitogen activated protein kinase kinase 2): ISO from ClinVar PMID:17366577
- Med12 (mediator complex subunit 12): ISO from ClinVar PMID:25741868
- Cftr (CF transmembrane conductance regulator): ISO from ClinVar PMID:15371903
- Cacna1c (calcium voltage-gated channel subunit alpha1 C): ISO from ClinVar PMID:25741868
- Col4a2 (collagen type IV alpha 2 chain): ISO from ClinVar PMID:28492532
- Nudt2 (nudix hydrolase 2): ISO from ClinVar PMID:25741868
- Rnu4-2 (RNA, U4 small nuclear 2): ISO from ClinVar PMID:25741868
- Cacna1e (calcium voltage-gated channel subunit alpha1 E): ISO from ClinVar PMID:25741868
- Efl1 (elongation factor like GTPase 1): ISO from ClinVar PMID:25741868
- Cdh3 (cadherin 3): ISO from ClinVar PMID:28492532
- Arvcf (ARVCF, delta catenin family member): ISO from ClinVar PMID:25741868
- Med13l (mediator complex subunit 13L): ISO from ClinVar PMID:25741868
- Slc25a46 (solute carrier family 25, member 46): ISO from ClinVar PMID:25741868
- Chd7 (chromodomain helicase DNA binding protein 7): ISO from ClinVar PMID:16400610
- Gatad2b (GATA zinc finger domain containing 2B): ISO from ClinVar PMID:25741868
- Kmt2d (lysine methyltransferase 2D): ISO from ClinVar PMID:18414213
- Phip (PHIP subunit of CUL4-Ring ligase complex): ISO from ClinVar PMID:25741868
- Ndufaf8 (NADH:ubiquinone oxidoreductase complex assembly factor 8): ISO from ClinVar PMID:25741868
- Bckdk (branched chain ketoacid dehydrogenase kinase): ISO from ClinVar PMID:25741868
- Rnaseh2a (ribonuclease H2, subunit A): ISO from ClinVar PMID:21454563
- Tbl1xr1 (TBL1X/Y related 1): ISO from ClinVar PMID:26769062
- Fra10ac1 (FRA10A associated CGG repeat 1): ISO from ClinVar PMID:25741868
- Polr3a (RNA polymerase III subunit A): ISO from ClinVar PMID:25741868
- Pafah1b1 (platelet-activating factor acetylhydrolase 1b, regulatory subunit 1): ISO from ClinVar PMID:11115846
- Kdm5c (lysine demethylase 5C): ISO from ClinVar PMID:19826449
- Ogt (O-linked N-acetylglucosamine (GlcNAc) transferase): ISO from ClinVar PMID:25741868
- Actb (actin, beta): ISO from ClinVar PMID:25741868
- Ezh1 (enhancer of zeste 1 polycomb repressive complex 2 subunit): ISO from ClinVar PMID:25741868
- Pogz (pogo transposable element derived with ZNF domain): ISO from ClinVar PMID:25533962
- Magel2 (MAGE family member L2): ISO from ClinVar PMID:25473036
- Ebf3 (EBF transcription factor 3): ISO from ClinVar PMID:25741868
- Ppfia3 (PPFI scaffold protein A3): ISO from ClinVar PMID:25741868
- Herc1 (HECT and RLD domain containing E3 ubiquitin protein ligase family member 1): ISO from ClinVar PMID:28492532
- Dock7 (dedicator of cytokinesis 7): ISO from ClinVar PMID:25741868
- Clcn4 (Cl-/H+ antiporter 4): ISO from ClinVar PMID:28492532
- Nf1 (neurofibromin 1): ISO from ClinVar PMID:25741868
- Bbs1 (Bardet-Biedl syndrome 1): ISO from ClinVar PMID:25741868
- Actg1 (actin, gamma 1): ISO from ClinVar PMID:25741868
- Ophn1 (oligophrenin 1): ISO from ClinVar PMID:25741868
- Smpd4 (sphingomyelin phosphodiesterase 4): ISO from ClinVar PMID:25741868
- Rtn2 (reticulon 2): ISO from ClinVar PMID:25741868
- Tmem208 (transmembrane protein 208): ISO from ClinVar PMID:25741868

Genes annotated directly: ISO from ClinVar (7):
- Basp1 (brain abundant, membrane attached signal protein 1)
- Herc2 (HECT and RLD domain containing E3 ubiquitin protein ligase 2)
- Frmpd4 (FERM and PDZ domain containing 4)
- Znf865 (zinc finger protein 865)
- Ctcf (CCCTC-binding factor)
- Papss1 (3'-phosphoadenosine 5'-phosphosulfate synthase 1)
- Kmt2a (lysine methyltransferase 2A)

Further genes annotated to more specific terms (2):
Mtor, Tusc3
